GOBP_REGULATION_OF_MEMBRANE_PERMEABILITY
Mus musculus, MSigDB 2026.2.Mm, GO biological process

regulation of membrane permeability

Exact source: GO:0090559

Members (93):
Acaa2, Alkbh7, Apold1, Atf2, Atp5if1, Bad, Bak1, Bax, Bcl2, Bcl2l1, Bcl2l11, Bcl2l2, Bid, Bloc1s2, Bnip3, Bnip3l, Bok, Camk2a, Ckmt1, Cldn3, Cldnd1, Cnp, Defa17, Defa2, Defa23,
Defa24, Defa25, Defa26, Defa27, Defa28, Defa3, Defa30, Defa31, Defa34, Defa40, Defa5, Dynlt1b, Erbb2, Erbb3, Eya2, F11r, Fxn, Fzd9, Gclc, Gimap3, Gimap5, Gsk3a, Gsk3b, Heg1, Hip1r,
Hk2, Hspa1a, Hspa8, Ier3, Jam3, Laptm4a, Laptm4b, Laptm5, Lbp, Lrrk2, Mir874, Mpv17l, Mtch2, Mtor, Mul1, Mylk3, Naif1, Nol3, Nrg1, Pdcd6ip, Pmaip1, Ppif, Ppm1k, Rasip1, Rhot1,
Rhot2, Siva1, Slc25a31, Slc25a4, Slc25a5, Slc35f6, Slc9a1, Spg7, Stat3, Stpg1, Them4, Tjp2, Tmem102, Tmem14a, Tmigd1, Trp53, Vdac2, Zfp13
